Organism: Homo sapiens
Source: Harmonizome dataset TISSUES Text-mining Tissue Protein Expression Evidence Scores
Set type: tissue
Association: protein-tissue associations from automated text-mining of biomedical literature
Measurement: association by text-mining

Genes (63):
VEGFA TVP23B ERAP2 MAP2K5 RPSA COL18A1 ITGB5 SERPINA3 TJP1 ANXA2 EMP2 FLT1 CDH5 H1-1 HPSE NOS3 MMP9 OCLN FN1 EDN3 PLD1 SRC AGER KDR EDN2
ATP6AP2 HBA1 CDH13 RBMS1 VWF HBA2 TNFRSF12A TJP2 CCL2 ATF2 FGF2 CXCL12 GAS6 VEGFB ITGAV ADO ENG TERT SOD3 ANGPTL4 HSPA5 THBD CYP2C8 CAPN2 RBP3
JAK2 EDN1 ABCC4 DECR1 BPI NME1-NME2 STAT5B ALB PPARA CXCL5 CLDN5 S100A4 NME2

Gene list: retinal microvascular endothelial cell
